Carney Complex Variant
Homo sapiens, Rat Genome Database disease ontology annotations

Identifier: DOID:9000219
Synonyms: CARNEY COMPLEX - TRISMUS - PSEUDOCAMPTODACTYLY SYNDROME
Parent terms: is a Carney complex
Evidence codes: EXP inferred from experiment; IAGP association of genotype and phenotype

Genes annotated directly (1):
- MYH8 (myosin heavy chain 8): EXP from CTD; IAGP from OMIM
